Organism: Xenopus laevis
Source: Alliance of Genome Resources disease annotations
Evidence codes: IEA electronic annotation

Associated genes (30):
- anxa7.L (annexin A7 L homeolog): marker via orthology, IEA based on ANXA7 (Hsa)
- anxa7.S (annexin A7 S homeolog): marker via orthology, IEA based on ANXA7 (Hsa)
- bcl10.L (BCL10, immune signaling adaptor L homeolog): implicated via orthology, IEA based on BCL10 (Hsa)
- bcl10.S (BCL10, immune signaling adaptor S homeolog): implicated via orthology, IEA based on BCL10 (Hsa)
- casp10.L (caspase 10 L homeolog): implicated via orthology, IEA based on CASP10 (Hsa)
- casp10.S (caspase 10 S homeolog): implicated via orthology, IEA based on CASP10 (Hsa)
- ccnd1.L (cyclin D1 L homeolog): implicated via orthology, IEA based on CCND1 (Hsa)
- ccnd1.S (cyclin D1 S homeolog): implicated via orthology, IEA based on CCND1 (Hsa)
- cd40.L (CD40 molecule, TNF receptor superfamily member 5 L homeolog): implicated via orthology, IEA based on CD40 (Hsa)
- cd40.S (CD40 molecule, TNF receptor superfamily member 5 S homeolog): implicated via orthology, IEA based on CD40 (Hsa)
- cd79b.L (CD79b molecule L homeolog): implicated via orthology, IEA based on CD79B (Hsa)
- ctla4.L (cytotoxic T-lymphocyte associated protein 4 L homeolog): implicated via orthology, IEA based on CTLA4 (Hsa)
- ctla4.S (cytotoxic T-lymphocyte associated protein 4 S homeolog): implicated via orthology, IEA based on CTLA4 (Hsa)
- ephx1.L (epoxide hydrolase 1, microsomal (xenobiotic) L homeolog): implicated via orthology, IEA based on EPHX1 (Hsa)
- ephx1.S (epoxide hydrolase 1, microsomal (xenobiotic) S homeolog): implicated via orthology, IEA based on EPHX1 (Hsa)
- gpx1.L (glutathione peroxidase 1 L homeolog): implicated via orthology, IEA based on GPX1 (Hsa)
- gpx1.S (glutathione peroxidase 1 S homeolog): implicated via orthology, IEA based on GPX1 (Hsa)
- hdac9.L (histone deacetylase 9 L homeolog): implicated via orthology, IEA based on HDAC9 (Hsa)
- hdac9.S (histone deacetylase 9 S homeolog): implicated via orthology, IEA based on HDAC9 (Hsa)
- igf2r.L (insulin like growth factor 2 receptor L homeolog): marker via orthology, IEA based on IGF2R (Hsa)
- kmt2a.L (lysine methyltransferase 2A L homeolog): implicated via orthology, IEA based on KMT2A (Hsa)
- kmt2a.S (lysine methyltransferase 2A S homeolog): implicated via orthology, IEA based on KMT2A (Hsa)
- malt1.L (MALT1 paracaspase L homeolog): implicated via orthology, IEA based on MALT1 (Hsa)
- malt1.S (MALT1 paracaspase S homeolog): implicated via orthology, IEA based on MALT1 (Hsa)
- mtrr.L (5-methyltetrahydrofolate-homocysteine methyltransferase reductase L homeolog): implicated via orthology, IEA based on MTRR (Hsa)
- prf1.L (perforin 1 L homeolog): implicated via orthology, IEA based on PRF1 (Hsa)
- rad54b.L (RAD54 homolog B L homeolog): implicated via orthology, IEA based on RAD54B (Hsa)
- rad54b.S (RAD54 homolog B S homeolog): implicated via orthology, IEA based on RAD54B (Hsa)
- rad54l.S (RAD54 like S homeolog): implicated via orthology, IEA based on RAD54L (Hsa)
- tmem260.L (transmembrane protein 260 L homeolog): implicated via orthology, IEA based on TMEM260 (Hsa)

Further genes annotated to more specific terms (205):
lyl1.S, dsg2.S, nox1.L, tert.L, tlx1.S, xrcc1.L, ier3.L, nfkbia.L, gstt1.L, il1b.L, setd2.S, abl1.L, gnas.L, irf4.L, f13a1.S, ccl20.S, nfatc2.S, fgg.L, tp53.L, cbx7.S, tp53.S, gnas.S, mthfr.S, nefh.S, il1b.S,
ccdc50.S, dnmt3a.S, aicda.L, flt3.L, ccn1.S, cdkn1a.S, aicda.S, fgfr1.L, nono.L, rpl11.S, nfkbia.S, jak3.L, tal2.S, cxcr4.L, ccnd2.L, ms4a1.L, met.S, krasl.S, hif1a.L, sdc1.S, cdkn2b.L, gpx3.L, ccnd2.S, brd2.S, kdsr.L,
dkc1.L, foxp3.S, nqo1.L, xrcc5.L, faslg.L, il18.S, tlx1.L, xrcc4.L, myd88.L, dot1l.S, alb.S, rpl5.L, il6.L, bcl2l2.S, junb.S, b2m.L, calr.L, xdh.L, dicer1.L, pecam1.S, clu.L, cyp2d6.S, abcg2.S, akr1c3.L, ifng.S,
mtr.L, gpx3.S, vegfa.S, prdm1.L, dot1l.L, ace.L, il4r.L, ranbp2.S, gstm1.S, mki67.S, hk1.L, f3.S, cyp1a1.S, tgfb1.S, fto.L, sparc.L, stat4.L, cd86.L, setd2.L, f3.L, xdh.S, foxp3.L, rbp1.L, stat3.L, bcl2l2.L,
xrcc3.L, bcl2.L, bcl2l10.L, alb.L, sparc.S, irf8.L, fas.S, cyp1a1.L, nefh.L, jak1.S, nfatc2.L, apoe.S, gstp1.L, ccn1.L, ranbp2.L, krasl.L, notch2.S, cd40lg.S, robo1.S, dsg2.L, cxcr4.S, il6.S, abcg2.L, ikzf1.S, bcl2.S,
met.L, cd86.S, bcl2l10.S, fgfr1.S, myd88.S, il18.L, lig4.L, ier3.S, il4r.S, bcl6.L, xrcc1.S, tgfb1.L, faslg.S, ccdc50.L, fgg.S, ccl20.L, cbl.S, sod2.S, calr.S, apoe.L, prdm1.S, myc.S, il21r.S, b2m.S, bcl6.S,
xpo5.S, ezh2.S, f13a1.L, cbl.L, cd40lg.L, dnmt3a.L, cyp3a5.L, il10.L, cdkn2b.S, hk1.S, btk.L, rpl11.L, jak1.L, junb.L, lyl1.L, dicer1.S, cdkn1a.L, ezh2.L, mthfr.L, notch1.S, notch2.L, rbp1.S, nras.L, ercc1.L, pecam1.L,
hif1a.S, eng.S, sdc1.L, abl1.S, myc.L, tyms.L, ifng.L, vegfa.L, tnf.L, sod2.L, bcl11a.S, mki67.L, pdgfra.S, ercc2.L, irf8.S, myb.L, tnf.S, pdgfra.L, irf4.S, rpl5.S, flt3.S, robo1.L, ikzf1.L, il21r.L, il10.S,
bcl11a.L, notch1.L, cbx7.L, myb.S, eng.L

Disease: non-Hodgkin lymphoma
A lymphoma that is characterized as any kind of lymphoma except Hodgkin's lymphoma.
Identifier: DOID:0060060
Synonyms: diffuse lymphoma; diffuse lymphomas; diffuse mixed cell lymphoma; diffuse mixed-cell lymphomas; diffuse mixed small and large cell lymphoma; Diffuse Small Cleaved Cell Lymphoma
Parent terms: is a lymphoma
Child terms with annotated genes: T-cell non-Hodgkin lymphoma (64); B-cell lymphoma (179)
